Organism: Aspergillus nidulans FGSC A4
Source: Gene Ontology annotations
Aspect: biological process
Evidence codes: IBA biological aspect of ancestor; IEA electronic annotation

Genes annotated directly (3):
- ANIA_03116 (transcription factor TFIIIB subunit BRF1): involved in, IBA; IEA
- ANIA_04928 (transcription factor TFIIB): involved in, IBA; IEA
- tbpA: involved in, IBA; IEA

Genes annotated directly: involved in, IEA (8):
- ANIA_00154 (putative TFIID and and SAGA complex TAF10 subunit)
- ANIA_00794 (chromatin modification protein)
- ANIA_00989 (uncharacterized protein)
- ANIA_01447 (DNA-directed RNA polymerase III subunit RPC25)
- ANIA_01521 (DNA-directed RNA polymerase II subunit RPB7)
- ANIA_02769
- ANIA_09102 (DNA-directed RNA polymerase I subunit RPA43)
- ANIA_10362 (DNA-directed RNA polymerase II subunit RPB4)

Further genes annotated to more specific terms (55):
- ANIA_11183 (DNA-directed RNA polymerase core subunit RPB10)
- ANIA_09091 (general transcription factor IIH subunit TFB6 family)
- ANIA_02283 (DNA-directed RNA polymerase I subunit RPA49)
- ANIA_10501 (TFIIB-type zinc finger domain-containing protein)
- ANIA_06706 (uncharacterized protein)
- ANIA_01353
- ANIA_09120 (DNA-directed RNA polymerase II core subunit RPB2)
- ANIA_09436 (TFIIH/NER complex ATP-dependent 5'-3' DNA helicase subunit RAD3)
- med8 (RNA polymerase II mediator complex subunit MED8)
- ANIA_10970 (DNA-directed RNA polymerase I core subunit RPA12)
- ANIA_05921 (uncharacterized protein)
- ANIA_10316 (DNA-directed RNA polymerase III core subunit RPO31)
- ANIA_02211 (TFIIH complex kinase subunit CCL1)
- gcnE (histone acetyltransferase GCN5)
- ANIA_02278 (putative RSC complex subunit (Sth1))
- nut1 (putative RNA polymerase II mediator complex subunit Nut1)
- ANIA_00809 (DNA-directed RNA polymerase II core subunit RPO21)
- ANIA_00816
- ANIA_07015 (TFIIH/NER complex subunit TFB2)
- ANIA_03166 (uncharacterized protein)
- ANIA_01538 (transcription factor IIF subunit TFG2)
- ANIA_05498 (transcription factor TFIIE subunit TFA2)
- ANIA_11056
- ANIA_03907 (histone acetyltransferase)
- ANIA_06217 (F-box/WD repeat-containing protein)
- ANIA_08232 (TATA-binding protein-associated factor TAF6)
- ANIA_07559
- ANIA_03926 (WD40 repeat domain-containing protein)
- ANIA_04283 (TFIIH/NER complex subunit SSL1)
- ANIA_08201 (TFIIH/NER complex ATPase/helicase subunit SSL2)
- ANIA_00407 (uncharacterized protein)
- ANIA_06575 (transcription factor TFIIIB subunit BDP1)
- ANIA_00360 (SWIB/MDM2 domain protein)
- ANIA_02415 (DNA-directed RNA polymerase core subunit RPC40)
- ANIA_06166 (putative transcription factor TFIIE complex alpha subunit)
- ANIA_04861 (transcription elongation factor DST1)
- ANIA_04949 (transcription factor TFIIIC subunit TFC6)
- ANIA_00292
- ANIA_03933 (DNA-directed RNA polymerase I core subunit RPA135)
- ANIA_07997 (transcription factor TFIIIC subunit TFC1)
- ANIA_00138 (TFIIH/NER complex subunit TFB4)
- ANIA_00192 (DNA-directed RNA polymerase core subunit RPB8)
- toa2
- ANIA_01668 (TFIIH/NER complex subunit TFB3)
- ANIA_00752 (DNA-directed RNA polymerase core subunit RPB5)
- ANIA_07342
- swr1 (protein swr1)
- ANIA_05345 (uncharacterized protein)
- kin28 (TFIIH complex serine/threonine-protein kinase subunit KIN28)
- ANIA_00312 (rDNA-binding RNA polymerase I transcriptional factor)
- nctB (negative cofactor 2 transcription regulator complex subunit NCB2)
- ANIA_06558 (DNA-directed RNA polymerase core subunit RPC19)
- ANIA_01494
- ANIA_01645 (uncharacterized protein)
- ANIA_10191 (chromatin segregase YTA7)

GO term: DNA-templated transcription initiation
The initial step of transcription, consisting of the assembly of the RNA polymerase preinitiation complex (PIC) at a gene promoter, as well as the formation of the first few bonds of the RNA transcript. Transcription initiation includes abortive initiation events, which occur when the first few nucleotides are repeatedly synthesized and then released, and ends when promoter clearance takes place.
Identifier: GO:0006352
Synonyms: DNA-dependent RNA polymerase complex assembly at promoter; DNA-dependent transcription, initiation; DNA-templated transcription, initiation; initiation of DNA-dependent transcription; initiation of transcription, DNA-dependent
Parent terms: is a RNA biosynthetic process; part of DNA-templated transcription
Child terms with annotated genes: DNA-templated transcription open complex formation (1); DNA-templated transcriptional start site selection (1); transcription initiation at RNA polymerase I promoter (14); transcription initiation at RNA polymerase II promoter (43); transcription initiation at RNA polymerase III promoter (13); transcription preinitiation complex assembly (16)
